Organism: Mus musculus
Source: Gene Ontology annotations
Aspect: biological process
Evidence codes: IMP mutant phenotype; ISO sequence orthology; ISS sequence or structural similarity

Genes annotated directly (3):
- Ccr7 (C-C motif chemokine receptor 7): involved in, IMP PMID:10520991
- Zp3 (zona pellucida glycoprotein 3): involved in, ISS; ISO
- H2-DMa (histocompatibility 2, class II, locus DMa): involved in, IMP PMID:11714799

Further genes annotated to more specific terms (21):
- Ptprc (protein tyrosine phosphatase receptor type C)
- C3 (complement component 3)
- Gimap3 (GTPase, IMAP family member 3)
- Acod1 (aconitate decarboxylase 1)
- Hpx (hemopexin)
- Trem2 (triggering receptor expressed on myeloid cells 2)
- Il1b (interleukin 1 beta)
- Cfp (complement factor properdin)
- Lta (lymphotoxin A)
- Fcer2a (Fc receptor, IgE, low affinity II, alpha polypeptide)
- Phb1 (prohibitin 1)
- Tnf (tumor necrosis factor)
- Gimap5 (GTPase, IMAP family member 5)
- Klk7 (kallikrein related-peptidase 7 (chymotryptic, stratum corneum))
- Camp (cathelicidin antimicrobial peptide)
- Nod2 (nucleotide-binding oligomerization domain containing 2)
- C6 (complement component 6)
- Il17a (interleukin 17A)
- Mbl2 (mannose-binding lectin (protein C) 2)
- Il17f (interleukin 17F)
- Pgc (progastricsin (pepsinogen C))

GO term: positive regulation of humoral immune response
Any process that activates or increases the frequency, rate, or extent of a humoral immune response.
Identifier: GO:0002922
Synonyms: up regulation of humoral immune response; up-regulation of humoral immune response; upregulation of humoral immune response
Parent terms: is a regulation of humoral immune response; is a positive regulation of immune response
Regulates: positively regulates humoral immune response
Child terms with annotated genes: positive regulation of antimicrobial humoral response (7); positive regulation of humoral immune response mediated by circulating immunoglobulin (9); positive regulation of complement activation (7)
